Organism: Homo sapiens
Source: Enrichr library Jensen COMPARTMENTS
Set type: proteins located in a subcellular compartment
Resource: http://compartments.jensenlab.org/

Genes (30):
CYTH1, KHDRBS2, SUCLG2, TERF1, RAB1A, LARS1, CYTH2, TCOF1, ABCB5, RAC2, PI3, EXOC7, LAX1, NIT2, SERPINA4, SNX1, ARL2, SERPINA5, NSF, TNFRSF10B, AGFG1, CDKN2A, TBXAS1, PIN4, TSG101,
CLASRP, FXYD5, GPSM2, VPS35, NMUR2

Set: Auxin efflux carrier complex
